regulation of actin filament bundle assembly (GO:0032231)
Mus musculus, miEAA, GO Annotations indirect mature

microRNAs (7):
mmu-miR-15a-5p mmu-miR-24-3p mmu-miR-149-5p mmu-miR-297a-5p mmu-miR-17-5p mmu-let-7b-5p mmu-miR-181a-5p
